PD179564
Homo sapiens, Probes & Drugs

Targets (14):
- HTR3B (5-hydroxytryptamine receptor 3B): cellular pActivity 7.39
- DRD4 (dopamine receptor D4): biochemical pActivity 5.82
- HTR2A (5-hydroxytryptamine receptor 2A): cellular pActivity 8.4
- HTR2C (5-hydroxytryptamine receptor 2C): cellular pActivity 8.22
- DRD2 (dopamine receptor D2): biochemical pActivity 5.82
- CHRM4 (cholinergic receptor muscarinic 4): biochemical pActivity 5.64
- DRD1 (dopamine receptor D1): biochemical pActivity 5.82
- DRD3 (dopamine receptor D3): biochemical pActivity 5.82
- HTR3A (5-hydroxytryptamine receptor 3A): cellular pActivity 7.39
- DRD5 (dopamine receptor D5): biochemical pActivity 5.82
- CHRM2 (cholinergic receptor muscarinic 2): biochemical pActivity 5.64
- CHRM3 (cholinergic receptor muscarinic 3): biochemical pActivity 5.64
- CHRM5 (cholinergic receptor muscarinic 5): biochemical pActivity 5.64
- CHRM1 (cholinergic receptor muscarinic 1): biochemical pActivity 5.64
